Organism: Rattus norvegicus
Source: Gene Ontology annotations
Aspect: molecular function
Evidence codes: IEA electronic annotation; ISO sequence orthology; ISS sequence or structural similarity

Genes annotated directly (1):
- Adh7: enables, IEA; ISS; ISO

GO term: omega-hydroxydecanoate dehydrogenase activity
Catalysis of the reaction: 10-hydroxydecanoate + NAD+ = 10-oxodecanoate + H+ + NADH.
Identifier: GO:0050153
Synonyms: w-hydroxydecanoate dehydrogenase activity
Parent terms: is a oxidoreductase activity, acting on the CH-OH group of donors, NAD or NADP as acceptor
